GO term: intracellular canaliculus
Species: Xenopus laevis
Database: Gene Ontology annotations
Description: An apical plasma membrane part that forms a narrow enfolded luminal membrane channel, lined with numerous microvilli, that appears to extend into the cytoplasm of the cell. A specialized network of intracellular canaliculi is a characteristic feature of parietal cells of the gastric mucosa in vertebrates.
Identifier: GO:0046691
Synonyms: canalicular membrane
Parent terms: is a cellular anatomical structure; part of apical plasma membrane
Aspect: cellular component
Evidence codes: IEA electronic annotation

Genes annotated directly (2):
- aqp8.L (aquaporin 8 L homeolog): located in, IEA
- aqp8.S (aquaporin 8 S homeolog): located in, IEA
